# Atransferrinemia

Organism: Homo sapiens
Source: Enrichr library Rare Diseases AutoRIF Gene Lists
Set type: genes associated with a disease
Resource: https://amp.pharm.mssm.edu/geneshot/

Genes (11):
- BCS1L (BCS1 ubiquinol-cytochrome c reductase complex chaperone)
- EFS (embryonal Fyn-associated substrate)
- GPI (glucose-6-phosphate isomerase)
- HAMP (hepcidin antimicrobial peptide)
- HEPH (hephaestin)
- HFE (homeostatic iron regulator)
- HJV (hemojuvelin BMP co-receptor)
- HP (haptoglobin)
- HPX (hemopexin)
- TF (transferrin)
- TFR2 (transferrin receptor 2)
